Organism: Mus musculus
Source: Enrichr library MGI Mammalian Phenotype 2017
Set type: genes associated with a phenotype

Genes (139):
- Acvr2a (activin receptor IIA)
- Adrm1 (adhesion regulating molecule 1 26S proteasome ubiquitin receptor)
- Aff4 (AF4/FMR2 family, member 4)
- Agps (alkylglycerone phosphate synthase)
- Agtpbp1 (ATP/GTP binding protein 1)
- Akap9 (A kinase anchor protein 9)
- Apaf1 (apoptotic peptidase activating factor 1)
- Ar (androgen receptor)
- Atm (ataxia telangiectasia mutated)
- Bax (BCL2-associated X protein)
- Bcl2l2 (BCL2-like 2)
- Boll (boule homolog, RNA binding protein)
- Brca1 (breast cancer 1, early onset)
- Brca2 (breast cancer 2, early onset)
- Brdt (bromodomain, testis-specific)
- Bsg (basigin)
- C11ORF80
- Ccdc42 (coiled-coil domain containing 42)
- Ccnb1ip1 (cyclin B1 interacting protein 1)
- Cdk2 (cyclin dependent kinase 2)
- Cdk4 (cyclin dependent kinase 4)
- Cep63 (centrosomal protein 63)
- Cib1 (calcium and integrin binding 1)
- Cks2 (CDC28 protein kinase regulatory subunit 2)
- Clcn2 (chloride channel, voltage-sensitive 2)
- Cldn11 (claudin 11)
- Clpp (caseinolytic mitochondrial matrix peptidase proteolytic subunit)
- Dhh (desert hedgehog)
- Dmc1 (DNA meiotic recombinase 1)
- Dmrtc2 (doublesex and mab-3 related transcription factor like family C2)
- Dnmt3l (DNA methyltransferase 3-like)
- Ehd1 (EH-domain containing 1)
- Eif4g3 (eukaryotic translation initiation factor 4 gamma, 3)
- Etv5 (ets variant 5)
- Fads2 (fatty acid desaturase 2)
- Fancm (Fanconi anemia, complementation group M)
- Fkbp6 (FK506 binding protein 6)
- Foxp3 (forkhead box P3)
- Gal3st1 (galactose-3-O-sulfotransferase 1)
- Gja1 (gap junction protein, alpha 1)
- Gnpat (glyceronephosphate O-acyltransferase)
- Gtf2a1 (general transcription factor II A, 1)
- Hcn2 (hyperpolarization-activated, cyclic nucleotide-gated K+ 2)
- Hmga1 (high mobility group AT-hook 1)
- Hmga2 (high mobility group AT-hook 2)
- Hormad1 (HORMA domain containing 1)
- Hormad2 (HORMA domain containing 2)
- Hoxa10 (homeobox A10)
- Hoxa11 (homeobox A11)
- Hsp90aa1 (heat shock protein 90, alpha (cytosolic), class A member 1)
- Ikbkg (inhibitor of kappaB kinase gamma)
- Insl6 (insulin-like 6)
- Ip6k1 (inositol hexaphosphate kinase 1)
- Iqcg (IQ motif containing G)
- Kcnj6 (potassium inwardly-rectifying channel, subfamily J, member 6)
- Kiss1 (KiSS-1 metastasis-suppressor)
- Kiss1r (KISS1 receptor)
- Kit (Kit proto-oncogene receptor tyrosine kinase)
- Kitl (kit ligand)
- Kl (klotho)
- Lhb (luteinizing hormone beta)
- Lhx3 (LIM homeobox protein 3)
- Lmna (lamin A)
- Lmtk2 (lemur tyrosine kinase 2)
- Mad2l2 (MAD2 mitotic arrest deficient-like 2)
- Map2 (microtubule-associated protein 2)
- Mcm8 (minichromosome maintenance 8 homologous recombination repair factor)
- Mei1 (meiotic double-stranded break formation protein 1)
- Mei4 (meiotic double-stranded break formation protein 4)
- Meig1 (meiosis expressed gene 1)
- Meiob (meiosis specific with OB domains)
- Mlh1 (mutL homolog 1)
- Mlh3 (mutL homolog 3)
- Mgat2 (mannoside acetylglucosaminyltransferase 2)
- Morc1 (microrchidia 1)
- Mov10l1 (Mov10 like RISC complex RNA helicase 1)
- Msh4 (mutS homolog 4)
- Msh5 (mutS homolog 5)
- Mybl1 (Myb proto-oncogene like 1)
- Nanos2 (nanos C2HC-type zinc finger 2)
- Nanos3 (nanos C2HC-type zinc finger 3)
- Nhlh2 (nescient helix loop helix 2)
- Nme5 (NME/NM23 family member 5)
- Nupr1 (nuclear protein transcription regulator 1)
- P2rx1 (purinergic receptor P2X, ligand-gated ion channel, 1)
- Pafah1b1 (platelet-activating factor acetylhydrolase, isoform 1b, subunit 1)
- Pank2 (pantothenate kinase 2)
- Patz1 (POZ (BTB) and AT hook containing zinc finger 1)
- Pin1 (peptidyl-prolyl cis/trans isomerase, NIMA-interacting 1)
- Piwil1 (piwi-like RNA-mediated gene silencing 1)
- Piwil2 (piwi-like RNA-mediated gene silencing 2)
- Polg (polymerase (DNA directed), gamma)
- Ppp1cc (protein phosphatase 1 catalytic subunit gamma)
- Prdm1 (PR domain containing 1, with ZNF domain)
- Prdm9 (PR domain containing 9)
- Prokr2 (prokineticin receptor 2)
- Psmc3ip (proteasome (prosome, macropain) 26S subunit, ATPase 3, interacting protein)
- Rad21l (RAD21-like (S. pombe))
- Ranbp1 (RAN binding protein 1)
- Ranbp9 (RAN binding protein 9)
- Rbm5 (RNA binding motif protein 5)
- Rec8 (REC8 meiotic recombination protein)
- Rnf17 (ring finger protein 17)
- Rnf8 (ring finger protein 8)
- Rxfp1 (relaxin/insulin-like family peptide receptor 1)
- Rxfp2 (relaxin/insulin-like family peptide receptor 2)
- Safb (scaffold attachment factor B)
- Sbf1 (SET binding factor 1)
- Scmh1 (Scm polycomb group homolog 1)
- Scml2 (Scm polycomb group protein like 2)
- SIAH1
- Slc12a2 (solute carrier family 12, member 2)
- Slc19a2 (solute carrier family 19 (thiamine transporter), member 2)
- Slc4a2 (solute carrier family 4 (anion exchanger), member 2)
- Spo11 (SPO11 initiator of meiotic double stranded breaks)
- Stag3 (STAG3 cohesin complex component)
- Stra8 (stimulated by retinoic acid gene 8)
- Stx2 (syntaxin 2)
- Sun1 (Sad1 and UNC84 domain containing 1)
- Syce1 (synaptonemal complex central element protein 1)
- Syce3 (synaptonemal complex central element protein 3)
- Sycp1 (synaptonemal complex protein 1)
- Sycp2 (synaptonemal complex protein 2)
- Sycp3 (synaptonemal complex protein 3)
- TAZ
- Tbpl1 (TATA box binding protein-like 1)
- Tdrd1 (tudor domain containing 1)
- Tdrd12 (tudor domain containing 12)
- Tdrd6 (tudor domain containing 6)
- Tdrd9 (tudor domain containing 9)
- Tdrkh (tudor and KH domain containing protein)
- Terb1 (telomere repeat binding bouquet formation protein 1)
- Tex19.1 (testis expressed gene 19.1)
- Topaz1 (testis and ovary specific PAZ domain containing 1)
- Tsc22d3 (TSC22 domain family, member 3)
- Vrk1 (vaccinia related kinase 1)
- Wt1 (WT1 transcription factor)
- Ybx2 (Y box protein 2)
- Zbtb16 (zinc finger and BTB domain containing 16)

Gene set: MP:0005159 azoospermia
